microRNA set: NONHSAG014894
Species: Homo sapiens
Database: miEAA, NPInter mature

microRNAs (41):
- hsa-miR-103a-2-5p
- hsa-miR-106a-3p
- hsa-miR-106b-3p
- hsa-miR-145-3p
- hsa-miR-154-3p
- hsa-miR-181b-3p
- hsa-miR-185-3p
- hsa-miR-186-3p
- hsa-miR-18a-3p
- hsa-miR-18b-5p
- hsa-miR-205-5p
- hsa-miR-20b-3p
- hsa-miR-224-5p
- hsa-miR-30b-3p
- hsa-miR-30d-3p
- hsa-miR-30e-3p
- hsa-miR-335-3p
- hsa-miR-340-5p
- hsa-miR-34a-3p
- hsa-miR-34c-5p
- hsa-miR-374a-3p
- hsa-miR-374b-3p
- hsa-miR-376c-3p
- hsa-miR-382-5p
- hsa-miR-409-5p
- hsa-miR-410-3p
- hsa-miR-4262
- hsa-miR-449a
- hsa-miR-449b-3p
- hsa-miR-452-3p
- hsa-miR-4644
- hsa-miR-4735-5p
- hsa-miR-495-3p
- hsa-miR-5195-3p
- hsa-miR-519d-3p
- hsa-miR-526b-3p
- hsa-miR-539-3p
- hsa-miR-5688
- hsa-miR-668-3p
- hsa-miR-6835-3p
- hsa-miR-93-3p
